Organism: Homo sapiens
Source: Harmonizome dataset GO Biological Process Annotations
Set type: biological process
Association: gene-biological process associations from curated gene annotations
Measurement: association by literature curation

Genes (3):
- NOP14 (NOP14 nucleolar protein)
- UTP20 (UTP20 small subunit processome component)
- RCL1 (RNA terminal phosphate cyclase like 1)

Gene list: endonucleolytic cleavage in 5'-ets of tricistronic rrna transcript (ssu-rrna, 5.8s rrna, lsu-rrna)
Endonucleolytic cleavage within the 5'-External Transcribed Spacer (ETS) of a tricistronic rRNA transcript that contains the Small Subunit (SSU) rRNA, the 5.8S rRNA, and the Large Subunit (LSU) rRNA in that order from 5' to 3' along the primary transcript. Endonucleolytic cleavage within the 5'-ETS of the pre-RNA is conserved as one of the early steps of rRNA processing in all eukaryotes, but the specific position of cleavage is variable. (Gene Ontology, GO_0000480)
Link: http://amigo.geneontology.org/amigo/term/GO:0000480
